S100 protein binding
Arabidopsis thaliana, Gene Ontology annotations

Binding to a S100 protein. S100 is a small calcium and zinc binding protein produced in astrocytes that is implicated in Alzheimer's disease, Down Syndrome and ALS.

Identifier: GO:0044548
Synonyms: S100 binding
Parent terms: is a protein binding
Aspect: molecular function
Evidence codes: IEA electronic annotation

Genes annotated directly (1):
- AT1G30070 (SGS domain-containing protein): enables, IEA
